# glucose metabolic process

Organism: Dictyostelium discoideum
Source: Gene Ontology annotations
Aspect: biological process
Evidence codes: IBA biological aspect of ancestor; IEA electronic annotation

The chemical reactions and pathways involving glucose, the aldohexose gluco-hexose. D-glucose is dextrorotatory and is sometimes known as dextrose; it is an important source of energy for living organisms and is found free as well as combined in homo- and hetero-oligosaccharides and polysaccharides.

Genes annotated directly (4):
- gpdA (NAD+-dependent glyceraldehyde phosphate dehydrogenase): involved in, IEA
- g6pd-2 (glucose 6-phosphate-1-dehydrogenase): involved in, IEA; IBA
- g6pd-1 (glucose 6-phosphate-1-dehydrogenase): involved in, IEA; IBA
- glk (hypothetical protein): involved in, IBA

Further genes annotated to more specific terms (13):
- DDB_G0271904 (phosphoenolpyruvate carboxykinase)
- DDB_G0280831 (phosphoglycerate mutase domain-containing protein)
- DDB_G0287723 (hypothetical protein)
- DDB_G0290857 (hypothetical protein)
- fbp (D-fructose-1,6-bisphosphate 1-phosphohydrolase)
- gpi (glucose-6-phosphate isomerase)
- gpmA (phosphoglycerate mutase)
- mipp1 (multiple inositol polyphosphate phosphatase)
- pckA (phosphoenolpyruvate carboxykinase)
- pfkA (hypothetical protein)
- pgkA (calmodulin-binding protein)
- sds (L-serine ammonia-lyase)
- tpiA (triose phosphate isomerase)

Identifier: GO:0006006
Synonyms: cellular glucose metabolic process; glucose metabolism
Parent terms: is a hexose metabolic process
Child terms with annotated genes: glucose catabolic process (4); gluconeogenesis (11)
